Organism: Homo sapiens
Source: Harmonizome dataset GO Biological Process Annotations 2023
Set type: biological process
Association: gene-biological process associations from curated gene annotations
Measurement: association by literature curation

Genes (20):
- RPA1 (replication protein A1)
- CNOT12 (CCR4-NOT transcription complex subunit 12)
- NOP10 (NOP10 ribonucleoprotein)
- PINX1 (PIN2 (TERF1) interacting telomerase inhibitor 1)
- CNGB1 (cyclic nucleotide gated channel subunit beta 1)
- TERT (telomerase reverse transcriptase)
- WRAP53 (WD repeat containing antisense to TP53)
- PIF1 (PIF1 5'-to-3' DNA helicase)
- HSP90AB1 (heat shock protein 90 alpha family class B member 1)
- DKC1 (dyskerin pseudouridine synthase 1)
- RFC1 (replication factor C subunit 1)
- HSP90AA1 (heat shock protein 90 alpha family class A member 1)
- MRE11 (MRE11 double strand break repair nuclease)
- TERF1 (telomeric repeat binding factor 1)
- NHP2 (NHP2 ribonucleoprotein)
- TELO2 (telomere maintenance 2)
- RAD50 (RAD50 double strand break repair protein)
- TERF2IP (TERF2 interacting protein)
- PTGES3 (prostaglandin E synthase 3)
- POT1 (protection of telomeres 1)

Gene list: telomere maintenance via telomerase
The maintenance of proper telomeric length by the addition of telomeric repeats by telomerase. (Gene Ontology, GO_0007004)
Link: http://amigo.geneontology.org/amigo/term/GO_0007004
